Organism: Homo sapiens
Source: Harmonizome dataset GO Biological Process Annotations 2025
Set type: biological process
Association: gene-biological process associations from curated gene annotations
Measurement: association by literature curation

Genes (25):
- ABI3 (ABI family member 3)
- ARHGAP24 (Rho GTPase activating protein 24)
- CARMIL2 (capping protein regulator and myosin 1 linker 2)
- CAV1 (caveolin 1)
- DEF8 (differentially expressed in FDCP 8 homolog)
- EPS8 (EGFR pathway substrate 8, signaling adaptor)
- EPS8L1 (EPS8 signaling adaptor L1)
- EPS8L2 (EPS8 signaling adaptor L2)
- EPS8L3 (EPS8 signaling adaptor L3)
- EVL (Enah/Vasp-like)
- HRAS (HRas proto-oncogene, GTPase)
- KANK1 (KN motif and ankyrin repeat domains 1)
- NDEL1 (nudE neurodevelopment protein 1 like 1)
- NLGN1 (neuroligin 1)
- P2RX4 (purinergic receptor P2X 4)
- P2RY12 (purinergic receptor P2Y12)
- PFN1 (profilin 1)
- PFN2 (profilin 2)
- PLEKHM1 (pleckstrin homology and RUN domain containing M1)
- RDX (radixin)
- SH3YL1 (SH3 and SYLF domain containing 1)
- STAP1 (signal transducing adaptor family member 1)
- TACSTD2 (tumor associated calcium signal transducer 2)
- TSLIG3A (tRNA splicing ligase complex subunit 3A)
- USP17L2 (ubiquitin specific peptidase 17 like family member 2)

Gene list: regulation of ruffle assembly
Any process that modulates the frequency, rate or extent of ruffle assembly. (Gene Ontology, GO_1900027)
Link: http://amigo.geneontology.org/amigo/term/GO:1900027
